Organism: Homo sapiens
Source: ChEA3, ARCHS4 co-expression library
Content: the 300 genes whose expression follows the factor's most closely across public RNA-seq samples

Co-expressed genes (300):
OAZ1, CYBA, TGFB1, EFHD2, R3HDM4, GPSM3, ZBTB7B, SHKBP1, TAGLN2, FERMT3, HLA-A, ABTB1, STK40, ZYX, ARHGAP45, S1PR4, SPI1, TCIRG1, VASP, CSK, LSP1, WAS, STXBP2, ABHD17A, HLA-E,
RHOG, HLA-B, GRK6, GNAI2, PRKCD, GRK2, GMIP, SECTM1, ARPC1B, ARRB2, TWF2, ICAM3, GNB2, ANXA11, CORO1A, HLA-C, YPEL3, OGFR, TYMP, SIPA1, LRP10, RAC2, WIPF1, DOK3, RIN3,
UNC13D, LDLRAP1, OSCAR, CCND3, PPP1R18, TSPO, NADK, FBXW5, ARAP1, FGD3, LIMD2, ADAM8, NFAM1, TNFRSF14, SBNO2, NCF4, ARHGAP4, LAMTOR1, NCF1C, CYTH4, ITGB2, SH3BP1, HCK, PARP10, PTPN18,
MSRB1, LILRB3, CTDSP1, MYO1F, FMNL1, RGS19, TYROBP, MVP, ZDHHC18, GIMAP1-GIMAP5, ADGRE5, TNFRSF1B, CFP, LRRC25, RASGRP2, NAPA, MAP3K11, MAX, HCLS1, MGAT1, RARA, CAPN1, NUCB1, MOB3A, LAPTM5,
RPS6KA1, TNFRSF1A, ARHGEF1, IKBKG, DPP7, IMPDH1, LGALS9, PLEKHO1, WBP2, FGR, CEACAM3, PPP6R1, PLEKHO2, EHBP1L1, MBOAT7, GMPR, CEBPB, MARCHF2, BCL3, SHARPIN, MOB2, IFITM2, CXCR1, FLOT2, DBNL,
TBC1D10C, ARHGAP30, CTDNEP1, DPEP2, PILRA, GPX1, GP9, GRN, FRAT1, RGS14, STAT6, FPR1, RAB5C, UNC93B1, CD37, PTPN6, TMEM140, COTL1, RAB43, ARPC4, TSPAN33, EMP3, FCGRT, GSDMD, NCF1,
SMAP2, DOK2, PBXIP1, EHD1, NCF1B, TFEB, LYL1, ZNF865, ARHGAP27, RNF166, RAB1B, NOP53, GRAP2, CTSA, FAM78A, B3GNT8, MAF1, SUN2, CORO1B, NR1H2, ARAF, RXRA, ITM2B, CAPZB, STX10,
TRABD, KLF2, RGS10, NBEAL2, RBM38, CSNK1G2, TAP1, BORCS6, UBALD2, ABHD14B, LFNG, MED25, PGAP6, TMEM259, CPTP, SHISA5, FAM89B, DOK1, ATP2A3, AQP10, LILRB2, OR2W3, ESRRA, CNPY3, ABCA7,
SIGLEC5, MAN2B1, PTCRA, ZNF467, EML3, MMP25, NCF2, AP5B1, RASA3, PF4, TSC22D4, CCDC88B, EGLN2, PSMB10, LRCH4, PKN1, FBRS, ALOX5, TNFRSF10C, SASH3, FAM157A, TLE5, PARVG, TMBIM1, ADGRG3,
PHOSPHO1, KIAA2013, DCAF15, TRADD, WDTC1, PYCARD, SAP25, RNH1, SH3BGRL3, DEF6, ATG16L2, ARF5, PADI4, EVI2B, FRAT2, BAK1, GUK1, SIGIRR, HK3, RAB37, POLD4, TALDO1, SDF4, ELF4, PLCB2,
TMUB1, NT5M, ADIPOR1, AKNA, LMF2, RAB32, SLC25A39, TRAPPC1, CNN2, RILP, C5AR1, FURIN, ATP6V0C, IRF7, CXCR2, MGAT4B, EVA1B, SH3BP5L, RAB11B, SELL, RASAL3, LILRA6, ZNF787, SELPLG, CD53,
HDAC10, CXCR2P1, RBCK1, STX11, MIR1199, TAF10, LITAF, SLC12A9, GYPC, CD7, PSTPIP1, RALY, TUBA8, MYD88, VPS51, MAP2K2, S100A11, PACSIN2, PTAFR, TREML1, FTH1, GPBAR1, PNPLA6, MYO1G, TNIP1

Transcription factor: ZNF524 (zinc finger protein 524)
